Transcription factor: RB1 (RB transcriptional corepressor 1)
Species: Homo sapiens
Database: TransmiR v3, ChIP-seq

Level 1: binding at a predicted promoter (48):
hsa-let-7i hsa-mir-10396a hsa-mir-10398 hsa-mir-10522 hsa-mir-12119 hsa-mir-12136 hsa-mir-1234 hsa-mir-1302-10 hsa-mir-1302-3 hsa-mir-2054 hsa-mir-2276 hsa-mir-2467 hsa-mir-30a hsa-mir-3143 hsa-mir-3159 hsa-mir-3180-2 hsa-mir-3180-3 hsa-mir-3185 hsa-mir-3648-2 hsa-mir-3921 hsa-mir-4440 hsa-mir-4441 hsa-mir-4477a hsa-mir-4477b hsa-mir-4671
hsa-mir-4745 hsa-mir-4746 hsa-mir-4751 hsa-mir-4784 hsa-mir-508 hsa-mir-5087 hsa-mir-5571 hsa-mir-5584 hsa-mir-564 hsa-mir-6511a-2 hsa-mir-6755 hsa-mir-6770-2 hsa-mir-6825 hsa-mir-6835 hsa-mir-6857 hsa-mir-6859-2 hsa-mir-7-1 hsa-mir-7976 hsa-mir-7978 hsa-mir-8065 hsa-mir-8083 hsa-mir-8089 hsa-mir-9-3

Level 2: binding at a promoter supported by high-throughput data (93):
hsa-mir-1278, hsa-mir-2909, hsa-mir-7111, hsa-mir-6893, hsa-mir-185, hsa-mir-4642, hsa-mir-1226, hsa-mir-6882, hsa-mir-19a, hsa-mir-5697, hsa-mir-611, hsa-mir-5009, hsa-mir-30e, hsa-mir-548d-1, hsa-mir-3198-2, hsa-mir-3146, hsa-mir-93, hsa-mir-942, hsa-mir-6877, hsa-mir-1306, hsa-mir-939, hsa-mir-4485, hsa-mir-454, hsa-mir-548a-3, hsa-mir-17,
hsa-mir-636, hsa-mir-4707, hsa-mir-18a, hsa-mir-6859-3, hsa-mir-1236, hsa-mir-3150a, hsa-mir-6514, hsa-mir-4721, hsa-mir-3115, hsa-mir-3677, hsa-mir-19b-1, hsa-mir-6849, hsa-mir-106b, hsa-mir-6853, hsa-mir-4467, hsa-mir-3122, hsa-mir-3912, hsa-mir-4738, hsa-mir-4444-1, hsa-mir-4747, hsa-mir-6070, hsa-mir-6848, hsa-mir-940, hsa-mir-301a, hsa-mir-4633,
hsa-mir-1286, hsa-mir-6770-3, hsa-mir-3134, hsa-mir-30c-1, hsa-mir-5000, hsa-mir-6890, hsa-mir-5585, hsa-mir-29b-2, hsa-mir-1292, hsa-mir-6750, hsa-mir-6816, hsa-mir-6780a, hsa-mir-196a-1, hsa-mir-1273c, hsa-let-7f-1, hsa-mir-6852, hsa-mir-5094, hsa-mir-6512, hsa-mir-544b, hsa-mir-4461, hsa-mir-301b, hsa-mir-765, hsa-mir-4651, hsa-mir-3618, hsa-mir-25,
hsa-mir-933, hsa-mir-3662, hsa-mir-6749, hsa-mir-210, hsa-mir-29c, hsa-mir-5090, hsa-let-7a-1, hsa-mir-130b, hsa-mir-20a, hsa-mir-580, hsa-mir-92a-1, hsa-mir-5695, hsa-let-7d, hsa-mir-3177, hsa-mir-6739, hsa-mir-6079, hsa-mir-3121, hsa-mir-1273d
